Organism: Homo sapiens
Source: DisGeNET, all sources
Class: Finding

Score 0.1 to 0.3 (121):
ACADM ACTA1 ADCY6 JAG1 APOB ATM CHRNA1 CHRNB1 CHRND CHRNE COL13A1 CPT1A DBH DDB2 DNASE1L3 EMD ERCC1 ERCC2 ERCC3 ERCC4 ERCC5 ERCC6 FHL1 GBE1 GFER
GJB1 GJB2 HRAS HSPB1 ITGA7 KCNC1 KRAS LAMA2 LMNA LRP4 MECP2 MT-ATP8 MT-CO1 MT-CO2 MT-CO3 MT-ND1 MT-ND4 MT-ND5 MT-ND6 MTTP MT-TF MT-TH MT-TL1 MT-TQ MT-TS1
MT-TS2 MT-TW TRIM37 MUSK MYL2 NRAS OPA1 PEX1 PEX6 PEX10 PEX12 PEX13 PEX14 PITX3 PURA PEX19 PEX2 PEX5 RAPSN RMRP SCN4A TAF1 TPM2 TPM3 XPA
XPC DYSF PEX3 CNTNAP1 PEX11B HACD1 LARGE1 PEX16 PIGL MFN2 POMT1 GJB6 SYNE2 SYNE1 CNTNAP2 PGAP2 GMPPB POMT2 RRM2B DHH SAR1B MAP3K20 DPM3 APTX PIGV
PEX26 TWNK SELENON FKBP10 FKRP TMEM43 FUZ SPG11 VANGL1 MYPN PIGO PIGY PGAP3 LGI4 AFG2A AK9 STAC3 PIGW LAMA1 DOK7 AGRN

Disease: Reduced tendon reflexes
UMLS: C1866934
